Organism: Macaca mulatta
Source: Gene Ontology annotations
Aspect: molecular function
Evidence codes: IBA biological aspect of ancestor; IEA electronic annotation; ISS sequence or structural similarity

Genes annotated directly (2):
- REN (renin): enables, IBA; IEA; ISS
- NRIP2 (nuclear receptor interacting protein 2): enables, IBA

Genes annotated directly: enables, IEA; IBA (5):
NRIP3, CTSD, BACE1, LOC694706, BACE2

Genes annotated directly: enables, IEA (5):
ASPRV1, CASP3, PSEN1, PSEN2, SPPL2C

Genes annotated directly: enables, IBA; IEA (8):
CTSE, DDI1, LOC114674079, LOC694646, LOC719235, PGA4, PGC, PIP

Further genes annotated to more specific terms (7):
HM13, LOC106994601, NCSTN, SPPL2A, SPPL2B, SPPL3, TRPM7

GO term: aspartic-type endopeptidase activity
Catalysis of the hydrolysis of internal, alpha-peptide bonds in a polypeptide chain by a mechanism in which a water molecule bound by the side chains of aspartic residues at the active center acts as a nucleophile.
Identifier: GO:0004190
Synonyms: aspartic endopeptidase activity
Parent terms: is a endopeptidase activity; is a aspartic-type peptidase activity
Child terms with annotated genes: aspartic endopeptidase activity, intramembrane cleaving (10)
